Transcription factor: SP140 (SP140 nuclear body protein)
Species: Homo sapiens
Database: ChEA3 tissue library, endocrine glands
Content: genes co-expressed with the factor in samples of this tissue

Co-expressed genes (300):
NUS1P2, AC125634.1, ARSL, FXYD2, HAVCR1, RP11-356M20.1, FLG, HKDC1, LBR, NIBAN1, RP11-146E13.5, RP13-644M16.5, ALPK2, NLGN1, UBASH3B, UGT2B7, SLC17A3, NEK6, ANKRD18B, GALNT14, ZIC2, RRAS2, PKHD1, RP11-49I11.2, CPNE7,
CPA6, OGFRL1, ABCA12, AC013444.1, GBX2, EIF2S3, INTS8, MGAT5B, ST3GAL1P1, BCO1, KCNMA1, TRNP1, TFAP2A, OSCAR, NKX2-5, EXT1, TMPO, AIMP1P2, RP11-564D11.3, LY6K, CTD-2008P7.6, SERTAD4, RP11-195C7.3, ARL4C, KIF11,
KAAG1, IARS1, RP11-381E24.1, SLCO1B3, TM4SF18, SLCO1B7, IL31RA, PAPPA2, TAS2R2, PLEC, NCEH1, WWTR1, RP4-576H24.2, TM4SF19, ECT2, TAF5L, CAMP, MKI67, CACNA2D4, PRKCE, LAMB3, NYX, UCK2, PLK2, ANLN,
CEP55, SLC20A1, BASP1P1, ELFN2, PTPN14, SCGB1A1, CHRDL1, LRRN4, SIRPD, RP11-49I11.3, LGR5, SLC7A5, KIF14, SAPCD2, MYH16, SKA3, LL0XNC01-116E7.1, PAX2, RAD54B, MTDH, CH17-296N19.1, MSANTD3, ADAMTS3, PKN3, NCAPD2,
RCN1, WNT10B, BCAT1, NCAPG, TM4SF19-DYNLT2B, BNC1, SMC4, EVI2A, SLCO1B1, RP11-318K12.1, TUBA1C, IRAK1, HNF4G, HABP2, RASA3, APOBEC3B, PADI3, PKM, ZWINT, RP5-903E17.2, NUP188, NNMT, NCAPH, RHBDL3, IPO9,
GPR45, NOLC1, CENPF, ILDR2, SPP1, IL20RB, CIMIP2C, BTBD16, GPR55, SHCBP1, RP11-560O20.1, RP11-145E5.5, TGS1, BAIAP2L2, KRT81, RP11-697E2.7, CEP170, MMP17, PABPC1, S100A16, B4GALNT1, POP1, PTDSS1, PRKDC, BICC1,
SACK1D, NKX3-2, MTFR2, CFAP47, ASPM, TMED6, CCNA2, HNF1B, TBCE, RP4-576H24.4, TPX2, CCNF, SNX18P7, NBN, WNT7B, IGSF23, RP11-805F19.4, CHSY3, NOP14, RACGAP1, CAP2, COTL1, SNX25P1, MCM4, CATSPERQ,
ARHGAP11A, SERTM2, RCC2, ANKRD33B, ZNF488, ALX4, TFAM, CLCA3P, TACC3, FLNA, SIRPB1, FJX1, B3GALT5, PA2G4, ADSS2, TFDP1, GNPNAT1, ODF2, PLEKHA3P1, AC023908.1, ZIC5, DDX21, RP11-125O5.2, RP11-989E6.13, GFI1,
JPT2, MTHFD1L, SMTN, AC243790.1, ASAP1, LMNB2, PHF19, MLLT11, NPM1, SGK2, C12orf75, RGS20, SUV39H1, MTHFD2, LRRC20, CARS1, NTN1, KRT32, RP11-704M14.2, AC243687.1, CTB-60B18.15, JRK, ADAMTSL1, SLC7A1, KPNB1,
ENO1, SHC1, ELK3, KIF18B, FOXM1, ACTL8, FOSL1, KIFC1, EYA4, CSE1L, RP11-96O20.4, RP13-644M16.1, CTD-2116N17.1, CHD1L, MYBL2, SMC3, LFNG, ST13P20, API5, FANCI, HJURP, CAD, CNN2P1, C18orf54, CDRT15,
FAM20C, RUMY3, TCF19, CCT3, INCENP, CHST3, USP10, RPS2P5, FIGN, FOXF2, ERLN, ARMC1, EPRS1, CGB8, RP11-231P20.5, RP11-100G15.7, RALGPS2, HNRNPU, RNF26, OR1F1, ITGB1, CPNE3, DHFR, KIF4A, LOXL2,
AC114776.1, ERLEC1P1, NRAS, S1PR5, KIF20B, CSNK2A1, CDKN2A, NCAPD3, VASP, PARP1P1, LMNB1, TNFRSF11A, TOMM40, CDCA8, CDC73, IQGAP3, TOP2A, TOR4A, ROPN1L, MPZL1, KIF20A, APOOP1, SLC1A5, FAM86C1P, RPL32P33
